NOV
Homo sapiens, miEAA, NPInter mature

microRNAs (42):
- hsa-miR-302a-3p
- hsa-miR-139-3p
- hsa-miR-497-3p
- hsa-miR-548j-5p
- hsa-miR-27b-3p
- hsa-miR-450b-3p
- hsa-miR-129-2-3p
- hsa-miR-4303
- hsa-miR-586
- hsa-miR-539-5p
- hsa-miR-2053
- hsa-miR-4275
- hsa-miR-507
- hsa-miR-935
- hsa-miR-548w
- hsa-miR-557
- hsa-miR-548a-5p
- hsa-miR-600
- hsa-miR-126-3p
- hsa-miR-579-3p
- hsa-miR-32-3p
- hsa-miR-20a-3p
- hsa-miR-561-3p
- hsa-miR-2054
- hsa-miR-559
- hsa-miR-548c-3p
- hsa-miR-513a-3p
- hsa-miR-548d-3p
- hsa-miR-544b
- hsa-miR-548b-3p
- hsa-miR-548i
- hsa-miR-145-3p
- hsa-miR-4324
- hsa-miR-4282
- hsa-miR-140-3p
- hsa-miR-380-3p
- hsa-miR-33a-3p
- hsa-miR-548h-5p
- hsa-miR-2116-3p
- hsa-miR-4307
- hsa-miR-33b-3p
- hsa-miR-582-3p
